Organism: Danio rerio
Source: Alliance of Genome Resources disease annotations
Evidence codes: IEA electronic annotation

Associated genes (1):
- pex1 (peroxisomal biogenesis factor 1): implicated via orthology, IEA based on PEX1 (Hsa), Pex1 (Dme)

Disease: peroxisome biogenesis disorder 1B
A peroxisome biogenesis disorder that is characterized by the overlapping phenotypes of neonatal adrenoleukodystrophy and infantile Refsum disease and that has material basis in homozygous or compound heterozygous mutation in the PEX1 gene on chromosome 7q21.
Identifier: DOID:0081240
Synonyms: PBD1B
Parent terms: is a autosomal recessive disease; is a peroxisomal biogenesis disorder
